# vacuole organization

Organism: Gallus gallus
Source: Gene Ontology annotations
Aspect: biological process
Evidence codes: IBA biological aspect of ancestor; IEA electronic annotation

A process that is carried out at the cellular level which results in the assembly, arrangement of constituent parts, or disassembly of a vacuole.

Genes annotated directly (3):
- VPS11 (VPS11 core subunit of CORVET and HOPS complexes): involved in, IBA
- VPS4A (vacuolar protein sorting 4 homolog A): involved in, IBA
- VPS4B (vacuolar protein sorting 4 homolog B): involved in, IBA

Genes annotated directly: involved in, IEA (5):
- ATF2 (activating transcription factor 2)
- NPR2 (natriuretic peptide receptor 2)
- RUFY4 (RUN and FYVE domain containing 4)
- VPS16 (VPS16 core subunit of CORVET and HOPS complexes)
- VPS54 (VPS54 subunit of GARP complex)

Further genes annotated to more specific terms (97):
ABCA1, ACP2, AKTIP, AMBRA1, AP4M1, ARFIP2, ATG10, ATG101, ATG12, ATG13, ATG14, ATG16L2, ATG2A, ATG3, ATG4A, ATG4B, ATG4C, ATG5, ATG7, ATG9A, ATP10B, ATP13A2, ATP2A2, BCAS3, BECN1,
BNIP3, CHMP3, CLN5, CLVS1, CLVS2, DNAJC16, ELAPOR1, FHIP1B, GAA, GABARAPL2, GNPTAB, HOOK1, HOOK3, HPS4, LAMTOR1, LOC107050229, LOC107055991, LRBA, LRRK2, LYST, MAP1LC3B, MBTPS1, MFSD8, MYO7A, OSBPL10,
OSBPL11, OSBPL9, PACS2, PDZD8, PIK3C3, PIKFYVE, RAB14, RAB19, RAB20, RAB23, RAB33B, RAB34, RAB38, RAB39A, RAB42, RAB43, RAB7A, RAB7B, RB1CC1, RETREG1, RETREG2, SRPX, STBD1, TCIRG1, TFEB,
TMEM106B, TMEM173, TMEM175, TMEM251, TMEM41B, TOM1, TP53INP1, TP53INP2, TPCN2, TRAF6, TRIM32, UBQLN1, ULK1, ULK2, ULK3, VMP1, VPS18, VPS35, WDR45B, WIPI2, YKT6, ZFYVE26

Identifier: GO:0007033
Synonyms: vacuole organisation
Parent terms: is a organelle organization
Child terms with annotated genes: lytic vacuole organization (43); vacuole fusion (2); autophagosome organization (55)
